# B4GALT3

Organism: Homo sapiens
Source: miEAA, NPInter mature

microRNAs (31):
hsa-miR-106a-3p, hsa-miR-106b-3p, hsa-miR-125b-5p, hsa-miR-140-3p, hsa-miR-143-3p, hsa-miR-15b-5p, hsa-miR-16-1-3p, hsa-miR-195-3p, hsa-miR-20b-3p, hsa-miR-214-5p, hsa-miR-27b-3p, hsa-miR-28-3p, hsa-miR-3139, hsa-miR-3167, hsa-miR-338-3p, hsa-miR-370-3p, hsa-miR-423-5p, hsa-miR-424-5p, hsa-miR-4770, hsa-miR-491-3p, hsa-miR-497-3p, hsa-miR-503-3p, hsa-miR-519d-3p, hsa-miR-526b-3p, hsa-miR-6088,
hsa-miR-665, hsa-miR-670-5p, hsa-miR-708-3p, hsa-miR-744-3p, hsa-miR-876-5p, hsa-miR-93-3p
